Organism: Homo sapiens
Source: miEAA, miRBase Seed family mature

microRNAs (1):
- hsa-miR-1303

microRNA set: UUAGAGA
